Organism: Homo sapiens
Source: Enrichr library BioPlex 2017
Set type: proteins that physically interact with the named protein or belong to its complex
Resource: http://bioplex.hms.harvard.edu/

Genes (56):
ARL6IP5, HTT, GSTCD, HMOX1, GLMN, STX17, PLD1, ATL2, TUBA4A, TUBGCP2, TELO2, GLMP, LRRC8A, ATP13A3, ATM, ASPHD2, SLC12A9, DPH6, PTPN9, GUF1, ATP12A, ABHD6, EDA, AGPAT1, COQ8B,
ABHD17B, TMEM97, PTPN2, PDXDC1, ATL3, NR2F2, PTPN1, HACL2, SLC12A7, TTK, PI4KA, MAN1A2, FIRRM, GOLPH3L, PANX1, MCL1, XRCC3, GAK, UBXN8, ADCK1, NUS1, ABHD17A, GOLPH3, SLC19A2, LMBRD2,
NR2F6, SIMC1, SLC7A2, BTAF1, EVI5L, DHRS3

Gene list: GPR77
